Organism: Homo sapiens
Source: Harmonizome dataset HMDB Metabolites of Enzymes
Set type: metabolite
Association: protein-metabolite associations by manual literature curation
Measurement: association by literature curation

Genes (34):
CES1 MOGAT3 APOC3 LIPA APOA5 LIPE PNPLA3 CPT2 PNLIP MOGAT2 LIPF MTTP PLB1 PNPLA4 LPL APOE CPT1B CD36 CETP SLC27A1 PNLIPRP1 LIPC DGAT1 P4HB CEL
MGLL APOA1 CPT1A PNLIPRP2 LIPG DGAT2 MOGAT1 APOA4 APOB

Gene list: TG(22:0/22:1(13Z)/22:4(7Z,10Z,13Z,16Z))
Link: http://www.hmdb.ca/metabolites/HMDB46597
